Organism: Macaca mulatta
Source: Gene Ontology annotations
Aspect: biological process
Evidence codes: IBA biological aspect of ancestor; IEA electronic annotation

Genes annotated directly (2):
- ETAA1 (ETAA1 activator of ATR kinase): involved in, IBA; IEA
- WDR76 (WD repeat domain 76): involved in, IBA

Genes annotated directly: involved in, IEA (5):
- CRY1 (cryptochrome circadian regulator 1)
- FEM1B (fem-1 homolog B)
- NEK1 (NIMA related kinase 1)
- RFWD3 (ring finger and WD repeat domain 3)
- RPA2 (replication protein A2)

Further genes annotated to more specific terms (4):
- CCAR2 (cell cycle and apoptosis regulator 2)
- PPP1R10 (protein phosphatase 1 regulatory subunit 10)
- TTI1 (TELO2 interacting protein 1)
- MAP3K20 (mitogen-activated protein kinase kinase kinase 20)

GO term: regulation of DNA damage checkpoint
Any process that modulates the frequency, rate or extent of a DNA damage checkpoint.
Identifier: GO:2000001
Parent terms: is a regulation of cellular response to stress; is a regulation of cell cycle checkpoint
Regulates: regulates DNA damage checkpoint signaling
Child terms with annotated genes: regulation of mitotic DNA damage checkpoint (2); negative regulation of DNA damage checkpoint (1); positive regulation of DNA damage checkpoint (3)
